Set: excretory duct
Species: Caenorhabditis elegans
Database: WormEnrichr library Anatomy AutoRIF
Set type: genes linked to the term through PubMed papers that mention both

Genes (32):
- sos-1 (Son of sevenless homolog)
- mls-2 (Homeobox protein mls-2)
- phy-3 (Fe2OG dioxygenase domain-containing protein)
- dyn-1 (Dynamin)
- lov-1 (Location of vulva defective 1)
- lin-48 (Transcription factor ovo-like homolog lin-48)
- pdi-3 (Protein disulfide-isomerase)
- ego-1 (RNA-directed RNA polymerase)
- gpn-1 (GlyPicaN)
- egg-6 (Leucine-rich repeat-containing protein egg-6)
- let-23 (Receptor tyrosine-protein kinase let-23;receptor protein-tyrosine kinase)
- let-653 (Protein let-653)
- dpy-18 (Prolyl 4-hydroxylase subunit alpha-1)
- let-60 (Ras protein let-60)
- drh-3 (Helicase ATP-binding domain-containing protein)
- pdi-2 (Protein disulfide-isomerase 2)
- phy-4 (Fe2OG dioxygenase domain-containing protein)
- let-4 (Leucine-rich repeat-containing protein let-4)
- ekl-1 (Tudor domain-containing protein)
- C14E2.4 (Fe2OG dioxygenase domain-containing protein)
- mpk-1 (Mitogen-activated protein kinase mpk-1)
- phy-2 (Prolyl 4-hydroxylase subunit alpha-2)
- lin-3 (EGF-like domain-containing protein;Protein lin-3)
- eor-1 (C2H2-type domain-containing protein;Zinc finger protein)
- mom-5 (Protein mom-5)
- lpr-1 (Lipocalin domain-containing protein;Lipocln_cytosolic_FA-bd_dom domain-containing protein)
- lin-45 (Raf homolog serine/threonine-protein kinase)
- mua-3 (Transmembrane cell adhesion receptor mua-3)
- lin-12 (lin-12/Notch intracellular domain)
- casy-1 (Calsyntenin C-terminal domain-containing protein;Secreted calsyntenin-1)
- egl-15 (Myoblast growth factor receptor egl-15;receptor protein-tyrosine kinase)
- cfz-2 (Frizzled-2)
